Organism: Macaca mulatta
Source: Gene Ontology annotations
Aspect: biological process
Evidence codes: IBA biological aspect of ancestor; IEA electronic annotation

Genes annotated directly (1):
- P2RY6 (pyrimidinergic receptor P2Y6): involved in, IBA; IEA

GO term: cellular response to pyrimidine ribonucleotide
Any process that results in a change in state or activity of a cell (in terms of movement, secretion, enzyme production, gene expression, etc.) as a result of a pyrimidine ribonucleotide stimulus.
Identifier: GO:1905835
Parent terms: is a cellular response to nitrogen compound; is a cellular response to oxygen-containing compound; is a response to pyrimidine ribonucleotide
